# Pericyte, Choroid

Organism: Homo sapiens
Source: CellMarker 2.0
Tissue: Choroid
Condition: normal

Marker genes (1):
- RGS5 (regulator of G protein signaling 5): experiment (PMID 31712411)

Cell Ontology: CL:0000669
Papers: Single-cell transcriptomics of the human retinal pigment epithelium and choroid in health and macular degeneration. Proceedings of the National Academy of Sciences of the United States of America 2019 (PMID 31712411)
